Organism: Saccharomyces cerevisiae
Source: YeastEnrichr library GO Molecular Function 2018
Set type: genes annotated to a Gene Ontology molecular function

Genes (15):
- CPR8 (peptidylprolyl isomerase family protein CPR8)
- CPR7 (peptidylprolyl isomerase CPR7)
- CPR1 (peptidylprolyl isomerase CPR1)
- CPR2 (peptidylprolyl isomerase CPR2)
- CPR5 (peptidylprolyl isomerase family protein CPR5)
- ESS1 (peptidylprolyl isomerase ESS1)
- FPR2 (peptidylprolyl isomerase family protein FPR2)
- RRD2 (peptidylprolyl isomerase RRD2)
- FPR1 (peptidylprolyl isomerase FPR1)
- CPR4 (peptidylprolyl isomerase family protein CPR4)
- FPR4 (peptidylprolyl isomerase FPR4)
- CPR6 (peptidylprolyl isomerase CPR6)
- CPR3 (peptidylprolyl isomerase CPR3)
- FPR3 (peptidylprolyl isomerase FPR3)
- RRD1 (peptidylprolyl isomerase RRD1)

Set: peptidyl-prolyl cis-trans isomerase activity (GO:0003755)
